Organism: Gallus gallus
Source: miEAA, miRBase Seed family mature

microRNAs (1):
gga-miR-7461-5p

microRNA set: CUGUGAU
